Organism: Rattus norvegicus
Source: Rat Genome Database, Mammalian Phenotype annotations

Genes whose perturbation gives this phenotype (1):
- Grm2 (glutamate metabotropic receptor 2): PMID:30283001

Phenotype: abnormal behavioral withdrawal response
anomaly in the intensity, duration, or type of behaviors displayed after discontinuation of an addictive substance
Identifier: MP:0009774
Synonyms: abnormal behavioural withdrawal response
Parent terms: is a abnormal behavioral response to addictive substance
